Organism: Rattus norvegicus
Source: Gene Ontology annotations
Aspect: biological process
Evidence codes: IEA electronic annotation; ISO sequence orthology; ISS sequence or structural similarity

Genes annotated directly (3):
- Mapk8ip1 (mitogen-activated protein kinase 8 interacting protein 1): involved in, ISS; IEA; ISO
- Irf1 (interferon regulatory factor 1): involved in, ISS; ISO
- Sh3rf1 (SH3 domain containing ring finger 1): involved in, ISS; ISO

Further genes annotated to more specific terms (6):
Ptpn22, RT1-A2, RT1-CE16, Slc4a2, Vsir, Xcl1

GO term: regulation of CD8-positive, alpha-beta T cell proliferation
Any process that modulates the frequency, rate or extent of CD8-positive, alpha-beta T cell proliferation.
Identifier: GO:2000564
Parent terms: is a regulation of alpha-beta T cell proliferation; is a regulation of CD8-positive, alpha-beta T cell activation
Regulates: regulates CD8-positive, alpha-beta T cell proliferation
Child terms with annotated genes: negative regulation of CD8-positive, alpha-beta T cell proliferation (2); positive regulation of CD8-positive, alpha-beta T cell proliferation (4)
